Organism: Homo sapiens
Source: miEAA, NPInter mature

microRNAs (12):
- hsa-miR-1269a
- hsa-miR-30c-1-3p
- hsa-miR-30c-2-3p
- hsa-miR-3161
- hsa-miR-3192-5p
- hsa-miR-378a-3p
- hsa-miR-378b
- hsa-miR-378c
- hsa-miR-422a
- hsa-miR-603
- hsa-miR-661
- hsa-miR-873-5p

microRNA set: BRD9
